# Flatulence

Organism: Rattus norvegicus
Source: Rat Genome Database disease ontology annotations
Evidence codes: ISO sequence orthology

Production or presence of gas in the gastrointestinal tract which may be expelled through the anus.

Genes annotated directly (1):
- Clcn5 (Cl-/H+ antiporter 5): ISO from ClinVar

Identifier: DOID:9001533
Synonyms: Flatus
Parent terms: is a Digestive Signs and Symptoms
